# increased protein localization to non-growing cell tip

Organism: Schizosaccharomyces pombe
Source: PomBase single-locus phenotype annotations

A cell phenotype observed in the vegetative growth phase of the life cycle in which the localization of a protein to a non-growing cell tip is increased.

Genes whose perturbation gives this phenotype (3):
- tea1 (cell end marker Tea1): tea1delta (deletion, microscopy) PMID:23041194
- tea4 (tip elongation aberrant protein Tea4): tea4delta (deletion, microscopy) PMID:25210736
- alp4 (gamma tubulin complex GCP2 subunit Alp4): alp4-C(566-784) (partial_amino_acid_deletion, Overexpression, microscopy) PMID:16611238

Identifier: FYPO:0002870
Synonyms: increased protein localisation to non-growing cell tip; increased protein localization to new non-growing cell tip; increased protein localization to non-growing cell end; increased protein localization to non-growing cell tip during vegetative growth
Parent terms: is a increased protein localization to new cell tip
